Organism: Homo sapiens
Source: TISSUES (Jensen lab), knowledge channel; confidence from 1 to 5
Aspect: BrendaTissueOBO

Genes annotated directly (1):
- SLC26A5 (solute carrier family 26 member 5): confidence 4, UniProtKB-RC

Term: spiral organ
The organ, resting on the basilar membrane in the cochlear duct, that contains the special sensory receptors for hearing; it consists of neuroepithelial hair cells and several types of supporting cells, including the inner and outer pillar cells, inner and outer phalangeal cells, border cells, and Hensen's cells.
Identifier: BTO:0001691
Parent terms: part of cochlear duct
